positive regulation of thyroid hormone receptor signaling pathway
Bos taurus, Gene Ontology annotations

Any process that increases the frequency, rate or extent of thyroid hormone mediated signaling pathway.

Identifier: GO:0002157
Synonyms: positive regulation of thyroid hormone mediated signaling pathway; positive regulation of thyroid hormone mediated signalling pathway
Parent terms: is a regulation of thyroid hormone receptor signaling pathway; is a positive regulation of intracellular signal transduction
Regulates: positively regulates thyroid hormone receptor signaling pathway
Aspect: biological process
Evidence codes: IEA electronic annotation

Genes annotated directly (1):
- RXRA (retinoid X receptor alpha): involved in, IEA
